# holo-[acyl-carrier-protein] synthase activity

Organism: Rattus norvegicus
Source: Gene Ontology annotations
Aspect: molecular function
Evidence codes: IBA biological aspect of ancestor; IEA electronic annotation; ISO sequence orthology; ISS sequence or structural similarity

Catalysis of the reaction: CoA + substrate-serine = adenosine 3',5'-bisphosphate + substrate-serine-4'-phosphopantetheine. The transfer of the 4'-phosphopantetheine (Ppant) co-factor from coenzyme A to the hydroxyl side chain of the serine residue of acyl- or peptidyl-carrier protein (ACP or PCP) to convert them from the apo to the holo form.

Genes annotated directly (1):
- Aasdhppt (aminoadipate-semialdehyde dehydrogenase-phosphopantetheinyl transferase): enables, IEA; ISS; IBA; ISO

Identifier: GO:0008897
Synonyms: 4'-phosphopantetheinyltransferase activity; alpha-aminoadipate reductase phosphopantetheinyl transferase activity; phosphopantetheinyltransferase activity
Parent terms: is a phosphotransferase activity, for other substituted phosphate groups
